EPB41L2 (Homo sapiens): relations recorded in curated interaction databases

EPB41L2 interacts with ABCE1 (BioGRID) [PMID 25659154]; ACIN1 (IntAct/BioGRID) [PMID 28514442, 33961781]; ACLY (BioGRID) [PMID 35831314]; ACTA1 (HPRD) [PMID 12044158]; ACTB (DIP) [PMID 12044158]; ADORA1 (HPRD) [PMID 12974671]; AHCY (IntAct) [PMID 28877994]; AP3B1 (IntAct/BioGRID) [PMID 28514442, 33961781]; APEX1 (BioGRID) [PMID 28986522]; APP (BioGRID) [PMID 21244100, 21832049]; ARF6 (BioGRID) [PMID 34079125, 35844135]; ARHGAP1 (BioGRID) [PMID 35831314]; ARID1B (BioGRID) [PMID 35831314]; ARID5B (IntAct/BioGRID) [PMID 30021884]; ARL13B (BioGRID) [PMID 35844135]; ARL14 (BioGRID) [PMID 35844135]; ARL15 (BioGRID) [PMID 35844135]; ARL4C (BioGRID) [PMID 35844135]; ARL5A (BioGRID) [PMID 35844135]; ATP5F1A (BioGRID) [PMID 35831314]; ATXN1L (BioGRID) [PMID 16713569]; ATXN2L (BioGRID) [PMID 24981860]; AXL (BioGRID) [PMID 35022314]; BAP1 (BioGRID) [PMID 35446349]; BASP1 (BioGRID) [PMID 35831314].
EPB41L2 interacts with BCAS2 (BioGRID) [PMID 33961781]; BIRC3 (BioGRID) [PMID 30948266]; BPTF (BioGRID) [PMID 35831314]; BRD9 (BioGRID) [PMID 30554943]; C11orf52 (BioGRID) [PMID 34079125]; C1orf35 (BioGRID) [PMID 24981860]; C9orf78 (BioGRID) [PMID 35241646]; CALCOCO2 (BioGRID) [PMID 33545068]; CALD1 (BioGRID) [PMID 22863883]; CAMKV (IntAct/BioGRID) [PMID 32707033]; CAV1 (BioGRID) [PMID 34079125]; CAVIN1 (BioGRID) [PMID 35831314]; CBX1 (BioGRID) [PMID 35831314]; CBX4 (BioGRID) [PMID 24981860]; CCDC61 (IntAct) [PMID 31789463]; CCDC8 (BioGRID) [PMID 24711643]; CCNF (BioGRID) [PMID 36114006]; CCNT1 (IntAct/BioGRID) [PMID 24981860]; CCT3 (BioGRID) [PMID 35831314]; CCT5 (BioGRID) [PMID 35831314]; CD81 (IntAct) [PMID 32900848]; CERS2 (BioGRID) [PMID 33961781]; CFTR (IntAct) [PMID 36012204]; CHD3 (BioGRID) [PMID 35831314]; CIC (BioGRID) [PMID 29844126].
EPB41L2 interacts with CLDN4 (BioGRID) [PMID 36237976]; CLIP1 (BioGRID) [PMID 35831314]; CLK2 (IntAct/BioGRID) [PMID 28514442, 33961781]; CLNS1A (IntAct/BioGRID) [PMID 28514442, 33961781, 35271311]; CNDP2 (BioGRID) [PMID 35831314]; COPS2 (BioGRID) [PMID 35831314]; COPS3 (BioGRID) [PMID 35831314]; COPS4 (BioGRID) [PMID 22863883, 35831314]; COPS5 (IntAct/BioGRID) [PMID 18850735, 35831314]; COPS6 (BioGRID) [PMID 35831314]; COPS7A (BioGRID) [PMID 35831314]; COPS7B (BioGRID) [PMID 35831314]; COPS8 (BioGRID) [PMID 35831314]; CPSF7 (BioGRID) [PMID 24981860]; CSNK1D (BioGRID) [PMID 24981860]; CSNK2A1 (BioGRID) [PMID 22863883]; CSNK2A2 (BioGRID) [PMID 35271311]; CTNNA1 (BioGRID) [PMID 35831314]; CTTN (IntAct/BioGRID) [PMID 24981860, 28877994]; CWC22 (IntAct/BioGRID) [PMID 28514442, 33961781]; CYP2S1 (IntAct/BioGRID) [PMID 28514442, 33961781]; DARS1 (BioGRID) [PMID 35831314]; DCAF1 (BioGRID) [PMID 35831314]; DCAF13 (BioGRID) [PMID 24981860]; DCAF15 (BioGRID) [PMID 31452512].
EPB41L2 interacts with DCAF8 (BioGRID) [PMID 22863883]; DDAH1 (BioGRID) [PMID 33961781]; DDAH2 (IntAct/BioGRID) [PMID 26186194, 28514442, 33961781]; DDX42 (BioGRID) [PMID 24981860]; DDX56 (BioGRID) [PMID 24981860]; DIRAS3 (BioGRID) [PMID 34079125]; DNAJC5 (BioGRID) [PMID 33957083]; DOCK7 (BioGRID) [PMID 35831314]; DRD1 (HPRD) [PMID 12181426]; DRD3 (HPRD) [PMID 12181426]; DTX3L (BioGRID) [PMID 32937373]; DYNLL1 (BioGRID) [PMID 35831314]; EBAG9 (BioGRID) [PMID 34079125]; EFTUD2 (BioGRID) [PMID 28515276]; EGFR (BioGRID) [PMID 28065597]; EPB41L1 (IntAct/BioGRID) [PMID 28514442, 33961781]; EPB41L3 (IntAct/BioGRID) [PMID 24366813, 28514442, 33961781]; ESR1 (IntAct/BioGRID) [PMID 31527615]; ESR2 (BioGRID) [PMID 29509190]; FAM76B (BioGRID) [PMID 24981860]; FAM83G (BioGRID) [PMID 33961781]; FCGR1A (IntAct) [PMID 22003208]; FKBP2 (BioGRID/HPRD) [PMID 9531554]; FKBP4 (BioGRID) [PMID 35831314]; FLOT1 (BioGRID) [PMID 34079125].
EPB41L2 interacts with FMR1 (IntAct) [PMID 31413325]; FNBP1 (BioGRID) [PMID 35831314]; FNBP4 (BioGRID) [PMID 35831314]; GBF1 (BioGRID) [PMID 31519766]; GJA1 (BioGRID) [PMID 34079125]; GJB7 (IntAct/BioGRID) [PMID 28514442]; GPATCH8 (IntAct/BioGRID) [PMID 28514442, 33961781]; GPS1 (BioGRID) [PMID 35831314]; GRB2 (BioGRID) [PMID 35831314]; GRIA1 (BioGRID/HPRD) [PMID 11050113]; GRM1 (BioGRID) [PMID 15372499]; H2AC4 (BioGRID) [PMID 27248496]; H2AC8 (BioGRID) [PMID 27248496]; H3C13 (BioGRID) [PMID 35831314]; H3C14 (BioGRID) [PMID 35831314]; H3C15 (BioGRID) [PMID 35831314]; H4C1 (BioGRID) [PMID 27248496]; H4C11 (BioGRID) [PMID 27248496]; H4C12 (BioGRID) [PMID 27248496]; H4C13 (BioGRID) [PMID 27248496]; H4C14 (BioGRID) [PMID 27248496]; H4C15 (BioGRID) [PMID 27248496]; H4C16 (BioGRID) [PMID 27248496]; H4C2 (BioGRID) [PMID 27248496]; H4C3 (BioGRID) [PMID 27248496].
EPB41L2 interacts with H4C4 (BioGRID) [PMID 27248496]; H4C5 (BioGRID) [PMID 27248496]; H4C6 (BioGRID) [PMID 27248496]; H4C8 (BioGRID) [PMID 27248496]; H4C9 (BioGRID) [PMID 27248496]; HASPIN (IntAct/BioGRID) [PMID 32707033]; HDAC6 (BioGRID) [PMID 35676659]; HOXA5 (BioGRID) [PMID 24981860]; HRAS (BioGRID) [PMID 30442766]; HSP90AB1 (BioGRID) [PMID 35831314]; HSPA1L (BioGRID) [PMID 35831314]; HSPA5 (BioGRID) [PMID 35831314, 36042349]; HSPA6 (BioGRID) [PMID 35831314]; HSPB1 (IntAct/BioGRID) [PMID 25277244]; JMJD6 (BioGRID) [PMID 33961781]; KCNK3 (IntAct) [PMID 36012204]; KIF14 (BioGRID) [PMID 31586073]; KLC4 (IntAct/BioGRID) [PMID 26496610]; KLHL15 (BioGRID) [PMID 33961781]; KRAS (IntAct/BioGRID) [PMID 30194290, 30442766, 30639242, 34079125]; KRT222 (BioGRID) [PMID 33961781]; LAMP1 (BioGRID) [PMID 34079125]; LAMTOR1 (BioGRID) [PMID 34079125]; LGALS9 (BioGRID) [PMID 31995728]; LIN7A (IntAct/BioGRID) [PMID 24366813].
EPB41L2 interacts with LRPAP1 (BioGRID) [PMID 24981860]; LRRK2 (IntAct) [PMID 31046837]; LYN (BioGRID) [PMID 34079125]; MAP3K2 (IntAct/BioGRID) [PMID 32707033]; MAPT (IntAct) [PMID 35063084]; MARCKS (BioGRID) [PMID 34079125]; MECP2 (BioGRID) [PMID 24981860]; MEPCE (BioGRID) [PMID 24981860]; MFAP1 (BioGRID) [PMID 24981860]; MLF1 (IntAct/BioGRID) [PMID 28514442]; MLLT1 (IntAct/BioGRID) [PMID 28514442, 33961781]; MLLT3 (IntAct/BioGRID) [PMID 28514442, 33961781]; MOB3C (BioGRID) [PMID 37536630]; MYC (BioGRID) [PMID 29467282]; MYH9 (BioGRID) [PMID 35831314]; NAA40 (BioGRID) [PMID 33916271]; NAPA (IntAct) [PMID 28877994]; NAPG (IntAct) [PMID 28877994]; NCKIPSD (BioGRID) [PMID 35831314]; NKAP (IntAct/BioGRID) [PMID 28514442]; NR3C1 (IntAct) [PMID 20195357]; NRAS (IntAct/BioGRID) [PMID 30194290, 30442766]; NSMAF (IntAct/BioGRID) [PMID 26496610]; NSRP1 (BioGRID) [PMID 24981860]; NUAK2 (IntAct/BioGRID) [PMID 32707033].
EPB41L2 interacts with NUDC (BioGRID) [PMID 35831314]; NUFIP2 (BioGRID) [PMID 24981860]; NUMA1 (BioGRID/HPRD) [PMID 12239178, 35271311]; NUP35 (BioGRID) [PMID 24927568]; NUPR1 (BioGRID) [PMID 32780723]; OCLN (BioGRID) [PMID 34079125]; PACSIN2 (BioGRID) [PMID 35831314]; PAX6 (IntAct/BioGRID) [PMID 26496610]; PDLIM5 (BioGRID) [PMID 35831314]; PHGDH (IntAct) [PMID 28877994]; PHLPP1 (BioGRID) [PMID 33397691]; PIM3 (IntAct/BioGRID) [PMID 32707033]; PLCG1 (BioGRID) [PMID 35831314]; PLEKHA4 (BioGRID) [PMID 31091453]; PLEKHA7 (IntAct) [PMID 28877994]; PMAIP1 (BioGRID) [PMID 32913203]; PML (BioGRID) [PMID 34795231]; PNN (IntAct/BioGRID) [PMID 28514442, 33961781]; POLR2B (BioGRID) [PMID 35831314]; POP1 (BioGRID) [PMID 24981860]; POTEI (IntAct/BioGRID) [PMID 28514442, 33961781]; PPIG (IntAct/BioGRID) [PMID 28514442, 33961781]; PPP1CC (BioGRID) [PMID 30344098]; PPP1R10 (BioGRID) [PMID 24981860]; PPP1R12A (BioGRID) [PMID 35831314].
EPB41L2 interacts with PRC1 (IntAct/BioGRID) [PMID 30021884]; PRDM12 (HPRD) [PMID 11274145]; PRKAR1A (IntAct/BioGRID) [PMID 31980649]; PRKN (BioGRID) [PMID 35256949, 35987950]; PRNP (IntAct/BioGRID) [PMID 29791485]; PRPF40A (BioGRID) [PMID 24981860, 35831314]; PTPN11 (BioGRID) [PMID 35831314]; RAB2A (BioGRID) [PMID 34079125]; RAB35 (BioGRID) [PMID 34079125]; RABL6 (BioGRID) [PMID 35831314]; RAD18 (BioGRID) [PMID 27377895]; RAF1 (BioGRID) [PMID 36244648]; RALY (BioGRID) [PMID 35831314]; RANBP2 (BioGRID) [PMID 35831314]; RANGAP1 (BioGRID) [PMID 35831314]; RBM15B (BioGRID) [PMID 24981860]; RBM25 (BioGRID) [PMID 24981860, 35831314]; RBMX (BioGRID) [PMID 35831314]; RCN1 (BioGRID) [PMID 35831314]; RHBDD1 (BioGRID) [PMID 31177093]; RHBDF2 (BioGRID) [PMID 31177093]; RHOB (BioGRID) [PMID 34079125]; RICTOR (BioGRID) [PMID 35973513]; RNF123 (BioGRID) [PMID 29676528]; RNPS1 (IntAct/BioGRID) [PMID 28514442, 33961781].
EPB41L2 interacts with RPL5 (BioGRID) [PMID 33961781]; RPN1 (IntAct) [PMID 28877994]; RPRD1B (IntAct) [PMID 28877994]; RPS19 (BioGRID) [PMID 35831314]; RPS3A (BioGRID) [PMID 35831314]; RPSA (IntAct) [PMID 28877994]; RRBP1 (IntAct) [PMID 28877994]; RRP1B (BioGRID) [PMID 24981860]; RSPRY1 (IntAct) [PMID 28877994]; RYBP (IntAct) [PMID 34316702]; SAFB (IntAct) [PMID 28877994]; SDC4 (IntAct) [PMID 28877994]; SEC13 (IntAct) [PMID 28877994]; SEC23A (IntAct) [PMID 28877994]; SEC23B (IntAct) [PMID 28877994]; SEC24C (IntAct) [PMID 28877994]; SEC62 (BioGRID) [PMID 32788342]; SEH1L (IntAct) [PMID 28877994]; SEMA7A (IntAct) [PMID 28877994]; SEPHS1 (IntAct) [PMID 28877994]; SEPTIN2 (IntAct) [PMID 28877994]; SEPTIN7 (IntAct) [PMID 28877994]; SERPINH1 (IntAct) [PMID 28877994]; SET (IntAct) [PMID 28877994]; SETD1A (IntAct/BioGRID) [PMID 28514442, 28877994, 33961781].
EPB41L2 interacts with SF1 (IntAct) [PMID 28877994]; SFN (IntAct/BioGRID) [PMID 36931259]; SFPQ (IntAct) [PMID 28877994]; SGF29 (IntAct) [PMID 28877994]; SGTA (IntAct) [PMID 28877994]; SH3GL1 (IntAct) [PMID 28877994]; SH3KBP1 (IntAct) [PMID 28877994]; SHKBP1 (IntAct) [PMID 28877994]; SIPA1L3 (IntAct) [PMID 28877994]; SIRT7 (BioGRID) [PMID 22586326]; SLBP (IntAct) [PMID 28877994]; SMARCA4 (BioGRID) [PMID 35831314]; SMARCA5 (BioGRID) [PMID 35831314]; SMN1 (IntAct) [PMID 28877994]; SMN2 (IntAct) [PMID 28877994]; SMTN (IntAct) [PMID 28877994]; SNIP1 (BioGRID) [PMID 24981860]; SNRNP40 (IntAct/BioGRID) [PMID 30021884]; SNRNP70 (IntAct/BioGRID) [PMID 28877994, 35831314]; SNW1 (IntAct) [PMID 28877994]; SNX9 (IntAct) [PMID 28877994]; SORBS1 (IntAct) [PMID 28877994]; SORBS2 (IntAct) [PMID 28877994]; SPDL1 (BioGRID) [PMID 30258100]; SPINT1 (IntAct) [PMID 28877994].
EPB41L2 interacts with SPTA1 (DIP) [PMID 12044158]; SPTAN1 (IntAct/HPRD) [PMID 11274145, 12044158, 28877994]; SPTB (DIP) [PMID 12044158]; SPTBN1 (IntAct/HPRD) [PMID 11274145, 28877994]; SQSTM1 (IntAct) [PMID 28877994]; SRC (IntAct) [PMID 28877994]; SRP68 (IntAct/BioGRID) [PMID 28514442, 33961781]; SRP9 (BioGRID) [PMID 35271311]; SRPK2 (IntAct/BioGRID) [PMID 32707033]; SRRM2 (IntAct/BioGRID) [PMID 28514442, 28877994, 33961781]; SRRT (IntAct) [PMID 28877994]; SRSF10 (BioGRID) [PMID 33961781]; SSR1 (IntAct) [PMID 28877994]; STIP1 (BioGRID) [PMID 33239621]; STOML2 (IntAct) [PMID 28877994]; STON2 (IntAct) [PMID 28877994]; STX6 (BioGRID) [PMID 34079125]; STX7 (BioGRID) [PMID 34079125]; SYNCRIP (BioGRID) [PMID 35831314]; TAF2 (BioGRID) [PMID 24981860]; TAX1BP1 (BioGRID) [PMID 33545068]; TBCK (IntAct/BioGRID) [PMID 32707033]; TFCP2 (BioGRID) [PMID 31501420]; TIMELESS (BioGRID) [PMID 35831314]; TIPARP (BioGRID) [PMID 35439318].
EPB41L2 interacts with TLN1 (BioGRID) [PMID 35831314]; TOLLIP (BioGRID) [PMID 33545068]; TOX4 (BioGRID) [PMID 24981860]; TP53 (BioGRID) [PMID 32807901]; TPR (BioGRID) [PMID 35831314]; TRIM28 (BioGRID) [PMID 29955894]; TRIM33 (BioGRID) [PMID 36261009]; TRIM67 (BioGRID) [PMID 36215168]; TUBA1A (IntAct) [PMID 27291054]; TUBA1C (BioGRID) [PMID 35831314]; TUBB3 (IntAct/BioGRID) [PMID 27291054, 35831314]; TUBB4B (BioGRID) [PMID 35831314]; UBE2O (BioGRID) [PMID 36273042]; UBE3A (BioGRID) [PMID 29511261]; UPF2 (BioGRID) [PMID 35831314]; USP14 (BioGRID) [PMID 30425250]; WDR59 (IntAct/BioGRID) [PMID 28514442, 33961781]; WDR6 (BioGRID) [PMID 35831314]; WDR76 (BioGRID) [PMID 27248496, 31353912]; WDR77 (BioGRID) [PMID 22863883]; WNK1 (IntAct) [PMID 20936779]; WWC1 (IntAct/BioGRID) [PMID 24366813, 33961781]; YAP1 (BioGRID) [PMID 31501420]; YWHAB (IntAct/BioGRID) [PMID 17353931, 36931259]; YWHAE (IntAct/BioGRID) [PMID 36931259].
EPB41L2 interacts with YWHAG (IntAct/BioGRID) [PMID 17353931, 20936779, 28514442, 33961781, 36931259]; YWHAH (IntAct/BioGRID/HPRD) [PMID 15116094, 36931259]; YWHAQ (IntAct/BioGRID) [PMID 17353931, 36931259]; YWHAZ (IntAct/BioGRID) [PMID 20936779, 28514442, 36931259]; ZBTB2 (BioGRID) [PMID 33961781]; ZC3H18 (BioGRID) [PMID 33961781]; ZFPL1 (BioGRID) [PMID 34079125]; ZNF736 (IntAct/BioGRID) [PMID 30021884]; ZRANB1 (BioGRID) [PMID 35944360]; ZRANB2 (IntAct/BioGRID) [PMID 28514442, 33961781].